# Deficiency of aromatic-L-amino-acid decarboxylase

Organism: Homo sapiens
Source: DisGeNET, all sources
Class: Disease or Syndrome

Score 0.3 or more (1):
DDC

Score 0.1 to 0.3 (2):
FIGNL1, DDC-AS1

Score below 0.1, mostly text-mined (4):
MAOB, OMD, PTS, PLPBP

UMLS: C1291564
